Organism: Mus musculus (genes given as human orthologs)
Source: Harmonizome dataset Allen Brain Atlas Adult Mouse Brain Tissue Gene Expression Profiles
Set type: tissue
Association: gene-tissue associations by differential expression of gene across tissues
Measurement: gene expression by in situ hybridization

High expression (1620):
MPLKIP, GPC3, HAUS4, FLII, EBI3, ABCB7, RARRES2, PLEKHN1, FAM13C, DNAJC11, TMEM209, CELSR3, CAV3, ERG, RBBP6, MMP12, MTNAP1, SFPQ, NFKBID, TPCN2, PARP8, TAF12, CASTOR1, SH3YL1, MIS12,
NTSR2, CLOCK, VPS37C, CHFR, GNB2, MANSC1, GPBP1L1, NR2F2, P2RY6, E2F1, NUFIP2, XXYLT1, SCG2, MAJIN, PRPF3, IP6K2, C1orf54, SSH3, AVP, BEGAIN, SLC13A1, SLC15A3, MKLN1, EPYC, SLC25A34,
ADAM28, ATP7B, MEP1A, LIN7C, CSPG5, SLC68A1, CALHM5, GCLC, LDB2, SULT1B1, ING5, UBXN2A, RNPC3, MTARC1, CENPM, COL23A1, HORMAD2, KANSL1, USE1, MARVELD1, RPA3, CHST3, SHROOM1, NUF2, FGF23,
IL17B, HESX1, GOLPH3L, TRARG1, ACOT8, LMCD1, POLA1, PIK3R4, LAD1, LPAR3, CFAP410, STRIP1, CHD1, ALPI, IGBP1, CYB561D1, SLC6A18, MRPL43, MYCBP2, TRMT2A, ILF3, ZNF8, CXCL13, PLA2R1, RTN4IP1,
HOXA7, ACTRT2, G6PC1, RPS11, CTSK, RORB, CAMP, PLA2G4B, TRAPPC2L, SACK1A, SCAMP4, RNF183, GPR19, EFCAB5, TRAFD1, BIRC6, UBA1, MINAR2, PIBF1, SLC67A1, GALNTL5, AADAC, EGFL7, KLF4, EPM2AIP1,
SH3KBP1, SDF4, CHCHD3, JMJD8, PRPSAP1, EVL, CLDN22, CCN5, SCARA5, NYNRIN, REPS1, PLIN5, DTX1, REG3G, COL4A3, DDO, CATSPERB, CIRBP, DPPA4, PLPP2, MSLN, TMEM121, BCL3, CCDC83, LARS2,
BPIFA1, PRMT2, NXF1, RPS25, SRSF3, CNTF, CPSF4L, CD53, NTS, FCGR2A, POLQ, PNOC, CCDC15, LMAN1L, PEG10, C1QTNF6, SAMHD1, VRK2, FAM20A, FANCC, FXYD4, ITGB7, CPA1, VSIG4, TRIM63,
ITGA2B, INSL5, ACO1, FERMT1, PCDHA2, SDCBP2, ITPRID1, SHARPIN, CBR1, ALKBH8, CIZ1, IGF2BP1, CYP26A1, VKORC1L1, ISLR, KRCC1, ACADVL, PSMG3, TMEM208, ABCB10, SGCG, LRRC38, RPS16, HTT, SLC14A2,
ANGEL2, PRDX4, P3H4, LIMS2, PDIK1L, DAAM1, CYB561D2, CACUL1, NIPSNAP3A, CD79A, PECR, TOM1, MED7, ZNF688, RBP3, GDF9, EIF1AD, FAM162A, ADHFE1, KLKB1, PSMB4, DENND3, RPL8, CYP24A1, TES,
CFB, FHL5, MEST, KTI12, RPS19, ZNF334, PGF, SLC38A10, CRTC3, LRRC40, MECP2, CD3G, GAL, XRCC2, THBS1, BRD3, ARL10, HDDC3, LCN2, SLC33A1, BRWD1, HSD3B1, ADAM30, SPZ1, CHTF18,
ANKS4B, CCT6B, SEZ6L, ZNF598, GPR87, APOA2, ATP8B2, PRKRIP1, DSG3, RANGAP1, TBC1D16, CRYZ, H2BC10, NR1D1, PPP1R26, RIN3, GREB1, CSRP2, HTATIP2, SHISA2, RIPK3, PLOD1, TM9SF1, RPL35, RPL19,
MARVELD3, DDHD1, CNTD1, CLN3, ZFP57, NHLRC2, MSS51, CYP4A22, MLST8, SMIM14, IFT81, DNAL4, SVBP, PRRC2B, SH3PXD2B, ZNF383, SRSF2, DCAF12L2, VSIG1, IFT172, BSG, ARMCX3, TTLL4, POLR2D, UQCRC2,
ESPNL, RPL23, BACH2, MATN1, PDIA5, COBLL1, OBSCN, SDC4, OR9A2, IFIT1B, BTNL2, CTSE, TMEM176A, RPS7, ARL2BP, PAN3, TIMD4, GLMP, PHTF2, TMEM144, GOLGA5, ANAPC4, TRIM21, DLX1, ARL6,
ICAM1, ENPP6, EPO, RABIF, VPS11, SESN3, PCDHGA12, PRMT7, CDCP1, TUBG2, TP53BP1, PSMD4, BORCS7, GSTP1, USP27X, PPIH, CDK5RAP1, VCPKMT, NSMCE1, CES4A, CYP1A1, DUOXA1, NUP58, PODXL2, DYRK1B,
AIRE, LBX1, LAT2, RNF139, SLC17A2, SERPINE1, SNU13, PPP1R14C, CHD2, CCDC28A, SSH1, SYT10, DONSON, HEATR1, CHORDC1, MDFI, FMNL3, NTPCR, COQ4, TBC1D10A, HNRNPD, USP21, MZT2A, VAX1, TXNDC11,
TRPC4AP, FAM53A, BORCS8, TCTA, ACSM3, COL9A2, BLCAP, CD300C, HYAL1, CMC2, PHF5A, SIL1, VAV1, BUB3, GNPAT, OR13A1, COQ8B, POFUT3, CNN2, RPP40, CFI, BLK, MLC1, FERMT2, SKIC3,
MKNK1, CIAO3, UHRF1, NTRK2, PGR, TOR4A, AGPAT1, ENOX1, THBS2, FAM193A, FAM174C, THAP1, TMEM185B, SLC3A1, TASP1, CHRNA9, LZTFL1, WDR43, MFAP2, BRD8, CD4, RCC1, ZFP36, SYT13, UCKL1,
ANKRD11, TMEM248, ARR3, DEGS2, CHAC1, MIS18BP1, TMEM161B, ADAT1, EBP, MTMR9, SET, PRNP, CCDC82, FAM219B, FOXL1, GUSB, CEACAM1, RALGPS2, MYO15A, MOB3B, FAM220A, CD300LD, RAD9A, RHBDD2, RPS15,
ERO1A, TMCC3, FASTKD5, CTDSP1, KRT24, ALX3, MYPN, FADS1, TRAF5, PXK, KLHL36, RPS6KA6, HNF4A, OR7C2, RGMB, MAMSTR, LIPH, LTC4S, TMLHE, NNAT, NAA15, CD248, MACROH2A1, NUDCD2, USB1,
RGS1, ANPEP, TOR1B, MAML3, ARMC3, FIBP, SARNP, PSD, DDX19B, ASTE1, MAP3K19, AMFR, FCHO2, MRPS5, USP24, FGF3, NIBAN1, VASH1, CDHR5, SYNGR2, BNIPL, DPYD, ADPGK, RP1L1, SLC5A2,
QNG1, TRAT1, RPS12, MTCL3, PANX3, BET1, ERGIC1, STC1, CHST7, ZNF483, RRH, ASIC3, RAD1, TRAPPC1, GSTO2, DDB2, WDR46, PLSCR1, TUBD1, TMEM164, FBXO8, CDC20, RASA4, FNDC9, CRPPA,
OXA1L, FBXO4, BEX3, TUB, HCK, AGPAT5, TXNDC5, NOL4L, METAP1D, MOV10, REG1B, NUBP2, FNDC7, THAP2, ZDHHC4, MOK, ACTL6B, ST8SIA6, RIN2, ONECUT1, GPR85, ARRDC2, LENEP, SCNN1G, LMNA,
CTNS, LMAN2L, SLC22A12, JUND, ZDBF2, GPAT3, VGF, HOXA3, IST1, RPN2, FBXO10, B3GALNT1, B4GALT3, LZIC, NIPAL2, RNF130, S100PBP, RNF180, NEO1, PROKR2, SKIDA1, NEK8, C1S, F2, ADCY6,
NXN, PHF12, LIME1, PIR, RCN3, DERL3, PPM1G, GRHL2, DUSP26, SH2D7, RLBP1, FXYD6, GARNL3, ADAM29, IL17RD, C14orf180, IL18R1, KIF22, EXOSC2, DDX39B, PIGY, ART4, EFNA2, TAB1, ATF3,
PFKL, IDO2, RPS21, DVL1, VMA22, NLRX1, KLHL20, MARCHF8, CRLF2, YJU2, CISD2, TRIM39, VKORC1, VAT1, CHD3, CEMIP2, UBL5, THBS3, SHANK2, TERF1, LIG1, BLTP2, P2RY12, RNASE1, POP1,
PRG2, PLEK, FSCN2, NUMBL, CEBPE, IRAK1, BBS7, FAM221A, FAM111A, IFT70B, RLN1, CNTLN, HSD17B13, C1orf210, CYBB, MCUB, BEST1, CORO1C, TOMM6, CPSF7, B3GNT7, EPPIN, ART1, ZPBP, EID2B,
C3orf52, HOXB6, OXT, FAM20B, SYNGR4, CLCA1, ACVRL1, RALB, CELA1, LOX, PPEF2, TAS2R7, F9, UPK3BL1, GTF3C5, GRB10, TSLIG2, NCK2, RCAN1, GNL3L, LEMD2, SPDEF, MPO, RNASE9, ZNF280D,
RFTN1, EPCIP, HNMT, EBF2, SFI1, FANCE, ARHGAP36, C11orf86, TTC24, POLR3H, GTF2H2, VAT1L, NLE1, ZG16, SLC6A16, SLC25A14, ZNF436, GOLM2, TSLIG3B, INTS8, TCEA2, KANK4, ORC5, PELI1, HSPBAP1,
CCDC178, CLEC7A, HSD3B7, RRP15, LRTM1, NOP56, PTRH2, PPRC1, TM4SF4, NXPH3, TMCO4, PSAPL1, ASB15, IKZF1, P3H3, SOX13, KLB, APPBP2, CLCC1, VTI1B, SELL, ANKRD10, GABRQ, UNC45A, PARP10,
SLC39A11, TMPRSS11D, ABHD14B, GCK, PAK2, BCS1L, INTS14, DRC3, UTS2, MRPS15, SLC16A4, OR56A4, MKRN2OS, RPL18A, OR4M1, ARHGEF15, ORC3, ENKD1, SDHAF2, WBP4, REG4, AASS, PLA2G3, CA8, FHAD1,
OSGIN1, DNMT1, GPLD1, DHCR7, MAP3K11, GPT, PELI3, ATP6V1G3, C19orf53, ST6GALNAC1, MAGEB16, IL27RA, PLXNB2, WNT8A, PDZRN4, NANS, ATP6V0A4, LAMB2, SUGP2, MRPL50, KCNU1, DDX39A, WDPCP, MARK4, FSHB,
TAP1, TNFAIP2, DCXR, MGAT1, RTL5, APC, FHIP2A, HHAT, MARCKSL1, ALKBH3, APBB1, ODF2L, AIMP2, TIMP1, ZNF182, GRIP2, PACRGL, JPH2, TAF6, MMACHC, RPN1, KRT17, ZNF32, PATZ1, SMC4,
GLG1, SMTN, MBL2, C1orf74, FASN, PLSCR3, LRPAP1, DCAF7, DNASE1L1, PCDHB2, PRPF6, KAT2A, AP4M1, TMEM168, FAM178B, COL22A1, SLC41A3, ATP6V0A2, DCTD, MPZL2, LYSMD3, FAM149B1, CCDC90B, AFF4, FABP12,
SDK1, DRAM1, SLC35A1, HDGF, PMEL, SLC35B2, TRMT11, CALHM2, KDF1, PTX4, SENP7, DMC1, LPO, KMO, ANKRD39, SUCNR1, RFC3, SLAMF7, EIF6, ERMAP, SEC16B, CUL1, WDR55, ADAP2, CCDC106,
PTGR1, ME2, PLSCR4, CINP, CCNJ, CEPT1, C17orf58, TAAR6, SACK1B, CCL19, SEMA3C, IZUMO1R, SFT2D2, PLEKHA8, ID3, DOP1A, ADAM20, ID4, CST7, CYP39A1, RIOK1, C12orf56, UTF1, DENND1A, ZNF691,
NMUR1, OTP, MESD, DERL2, GALNT4, GNL1, DNASE2, MYO1F, HEMGN, UBASH3A, RTL3, STAT5B, LCA5L, FZD2, ANKRD9, SSPOP, SYCN, SHTN1, FLNA, TEX28, MOGAT1, CHRNB2, STIL, RGS16, UGT1A1,
KPRP, HUS1, HPCAL1, IL4, KRT28, CYP20A1, HACL2, SASS6, TMED3, AQP3, RNASEH2B, PRSS58, UBE2Q2, BICRA, AKR1D1, ACAD10, APOBEC3B, ZC3H6, GNPDA2, SSBP4, SLC23A1, HK2, NEK5, ENTPD6, MED29,
KCNE3, ZFP42, GPN2, ASPHD2, KREMEN2, DPH6, FCRLA, POMGNT2, GPR22, KREMEN1, THAP7, SELENOV, OSTC, SSC5D, ODF4, CHD4, BNC1, MRPS23, TRPT1, SPTSSB, TRAPPC6B, BSPRY, SLC5A11, BCAT2, PSMB8,
CCDC28B, KIAA1328, EHD2, MAGEH1, ERLIN1, MEGF8, PEBP4, P2RX3, NPFFR2, NAA35, IL13RA1, HINFP, PEX6, NCKAP1L, CREB5, SLC26A2, SLCO1A2, IGFBP3, CYP1B1, TSPAN6, F10, ANKMY2, MTIF2, HSD17B12, DHFR,
TMED4, KLF15, FASTKD4, LSM14A, CDC25A, BORCS5, NDN, PIGN, FBXO32, GFRA3, DLGAP5, LYPLAL1, DPM3, ZMYM3, MAP4K4, ZNF91, CPXM1, HYAL4, ASB10, CLEC12A, EMP3, MAGT1, SLC4A1, TRMT6, INO80,
ALOX15, FBRS, RNPS1, PDIA3, GDPGP1, TMEM186, MTTP, ULK3, PRDX6, BMPR1B, GRHPR, KLHL7, SLC33A2, FCER1G, NONO, GPATCH2, FCGR2B, MCPH1, RAB27B, RPP21, RAB17, NTRK1, SLC1A4, TCIRG1, DPP3,
RNF8, GFAP, ADGRG2, SLC23A2, STX17, HAL, KLHL21, LECT2, ARHGDIA, SNRPA1, FOXJ1, SPIN4, GNAI3, PTDSS2, MRPL41, THOC3, CYP51A1, USP11, PEX11A, AMDHD2, FAM110A, SENP1, OR4C45, NFATC1, RPS14,
C11orf65, TERB2, GTSF1L, DCT, CA4, SLC16A10, RNASE4, EPX, RASIP1, MASP2, IRF1, ACADS, SLC35A4, FGFR3, CNOT3, ZDHHC20, RESP18, SLC27A5, RAD54B, PHF23, IL1R1, TRH, MS4A7, ZC2HC1C, NANOS2,
EIF3B, EXOSC3, PDX1, CNOT4, MYG1, ARL6IP1, TMC8, NUFIP1, CD96, NCSTN, ANKRD34A, TMPRSS6, FAM50A, BMF, NR0B1, HAX1, MBOAT1, PLCB3, TRIM31, MED22, COG2, ATOH1, FMO1, SND1, MAP3K8,
SLC16A5, ITIH3, CCR2, CPLANE1, OSGEP, BIRC5, ELOVL3, KCNE4, ABCG2, SMS, TBC1D8B, SULT1C3, QPCT, DCSTAMP, CYYR1, RPS3, LMTK3, NDE1, TSPAN10, APLF, SNRNP25, CNOT6L, GPR160, NOP16, SUB1,
DNAH1, EEFSEC, TRO, MLANA, RAD54L, SH2D4B, NR1H3, ZFAND6, RPL17, HOOK3, ZBP1, BAZ1B, CSTPP1, OR52L1, ADI1, LRRC18, ADAMTS18, CREB3L3, AAAS, ACSM2A, FBLIM1, HABP2, TRPC5, BSND, IFI35,
LONP2, ILKAP, PLB1, ALOXE3, RECQL5, GDPD2, CD9, PAK3, ENTPD2, TRIM28, RPL5, GET1, LMBR1, EIF2B2, POLR1G, PHKA1, CTF1, C2, GEMIN4, GBP2, ELMO3, IRF2, PFN4, GPX6, PTPRN,
ATP1A2, LRIT1, IL18BP, SLC13A3, LYRM2, COL9A1, UNK, DLEC1, FXN, ODAM, PARD6G, NADSYN1, SOS2, PPAT, PM20D1, NMB, LAP3, ALDH1A1, HDGFL3, CENPQ, CCNA1, CDH26, TFCP2, MELTF, AHCY,
TRAPPC5, CFAP418, LAG3, ALPK3, LITAF, PSAP, XRN1, EXOC6, HSCB, FAM180A, PAFAH1B2, PAPOLA, HAUS8, DNAJC17, RFC4, UPK1B, WHR1, ACCS, COX7A2, CCDC18, METTL22, HAP1, VCAM1, DENND10, HARS2,
CMSS1, PPP4C, OR6S1, C1orf198, ETFDH, GRAP2, ERI1, TRABD, SLC9B1, F3, NSL1, PCDHGA6, LIM2, OGFOD3, KIF18A, TGFBR2, TMEM125, MAPKAP1, PNKP, C14orf119, SLC35C1, SLC61A1, MROH9, UBE2O, ISG20L2,
NDRG2, DRC11, ATP1B1, CDK5RAP3, INHBC, CD300E, PRPSAP2, N4BP2L1, CLCA2, MAP3K20, P4HA2, ADCYAP1R1, CADPS2, RSAD1, OTUD6A, PCDHB14, C19orf38, TMEM220, USP1, EIF2B1, CRABP2, PNPLA2, SLC25A38, PKHD1, CFAP68,
GPX8, FZD6, PDE6A, SLC51B, CYTH2, KCNV2, RNH1, PDGFD, UTP6, CUL4A, BDKRB1, HS6ST2, AWAT1, SF3A1, SERPINA1, PCDH8, MIER2, TAF9B, TXNIP, C1QC, CHP2, RNF144B, RELB, SOD3, XKR9,
RASSF7, SV2A, PAPSS1, GPR171, EFHD1, PUM3, UTP18, ANKRD65, SLC5A3, TMEM132D, RBM17, IL4I1, RCN2, PPWD1, SPINK5, EZH1, NEMP2, GPR62, CCDC77, MEI1, YTHDC1, WDCP, HDAC6, COL6A2, APOC2,
SPINT2, RNF207, CD99L2, VPREB3, KCNIP1, FOXD4, PLEKHF2, STX19, ANO2, CUL4B, SECTM1, LEFTY1, PPOX, NPY1R, PRKAB1, C1orf35, NTN4, PRSS42P, NIPA2, KRT14, YIPF5, FOLR2, C2orf76, BLVRB, GPR37L1,
WWOX, CNOT9, STAP2, SLC43A1, DBX2, CD38, EIF3C, CIMAP1D, CDX1, APC2, INHBE, CDKN2A, RPL35A, HAND1, HGFAC, ZFYVE1, LDLRAP1, HES1, CXCR2, ANXA13, ASB12, PES1, SLC22A6, THUMPD1, TGFBRAP1,
SUPT5H, SCML4, GALNT1, CMTM8, YIPF7, RPS28, KLHDC8B, PSMD14, SFXN2, LRIG1, PBX1, GABRB1, TMEM120B, HAS2, PLCB2, MAP6D1, SPEF1, TMEM91, ZFP69, ENG, OAS1, SPARC, NOXA1, WBP1, TRUB2,
GNG3, C1GALT1, RNF40, ALDH16A1, RNASEH2A, ECI2, NDUFV3, ZMYND10, MCM4, OR1Q1, TRIM27, STMN4, SFXN1, STYXL2, MACIR, GPR132, IQCF5, CNN1, RNASET2, STARD3NL, DRAM2, ERN1, REEP6, NATD1, METTL18,
CRTAP, BAG4, COL13A1, FANK1, LANCL1, BHLHA15, RBM4, KRI1, TMEM101, HYAL3, TEX38, ZNF263, STX12, RAB3IL1, LAYN, ETV4, TFPI, NUPR1, SPMAP2, ERLEC1, MAPKAPK5, CUL7, BCR, CDC14A, CHIA,
NUP43, RHPN1, PLK5, KMT5C, ZC3H12B, KRT1, TCF21, SDAD1, CD14, UGT3A1, POU2F2, NRG4, ZDHHC13, LMO7, ATXN7L1, ARHGEF1, WIPF2, ALMS1, NPEPPS, IL5RA, LOC152586, LCTL, APOA4, RAB11FIP3, EDA2R,
ALDH9A1, ATG14, TEX47, STK11IP, DLX2, EIF2B4, DEPP1, VPS26B, EFNA5, CDKN2C, STX11, FBXO2, FPR2, HDC, ACSS1, ARG1, EPB41L5, RPGR, RPTN, RPAIN, TMEM38B, PGC, ZFYVE26, MATK, OR52B2,
LZTS3, MUC15, SEMA3G, MFSD6L, WDR12, PKP4, DPEP1, SARAF, RBL1, KAT8, CD81, RPL11, TLR6, LOC730159, MORN1, AGA, LLGL2, STAT6, PTBP3, OMG, N4BP2L2, HAO2, METTL1, TCF12, HAPSTR1,
MYOD1, ALDH18A1, ADCY5, PRKD1, FAM227B, FUBP3, SFRP2, BANF1, DCPH1, OLFML1, EN2, SNRNP70, PUS10, ARMCX5, CYP4F22, PXMP2, FCRL1, MKRN1, VGLL2, VWA1, GSX1, DACH2, EML6, STOX1, PNP,
ATG10, DNMT3B, NOC3L, SLTM, SLIT2, RAN, UFSP1, LYSMD4, TAS2R41, PDLIM5, ATAT1, COMMD3-BMI1, RPAP2, TSN, PIGH, AKR1B10, TRIL, GPS1, COQ10B, TBC1D10C, ALCAM, TP53RK, AMIGO2, EMG1, TSR3,
OR10Q1, C20orf141, HLA-DQA1, PLEK2, TAPBPL, HTR2A, C12orf42, SMARCA2, TJP3, KRT84, RAG2, GDF5, SMAP2, DSG2, PSME2, RUSC1, DHRS11, GC, EPS8L2, ATP1B2, GPR101, NLRC4, GJB6, CLCN1, EIF4G3,
KNTC1, HSPB8, CHRNB1, SRSF1, GJB2, ESR1, CAPN9, AMOTL2, PELI2, TMEM179B, CDK7, FTCD, SPINK1, NPR2, ENTPD8, TMEM106C, SCRN1, SLC6A11, RABL2A, NT5DC2

Low expression (21):
CDCA2, COMMD9, COG6, ADGRL1, KCNJ11, DDX10, ME3, GPR12, UBE2G1, MEAF6, TBC1D12, PAN2, SOCS2, AOPEP, PKD2, TRIM33, PIN4, CADM3, NKIRAS1, ENY2, AGPS

Gene set: superficial stratum of PO2
